Organism: Homo sapiens
Source: Orphanet rare diseases and associated genes

Associated genes (1):
- TFG (trafficking from ER to golgi regulator): disease-causing germline mutation(s) (gain of function), PMID:25098539

Disease: Autosomal dominant Charcot-Marie-Tooth disease type 2 due to TFG mutation
A rare, axonal hereditary motor and sensory neuropathy characterized by adult onset of slowly progressive distal muscle weakness and atrophy, decreased deep tendon reflexes of lower limbs, and mild distal sensory loss leading to gait difficulties in most patients.
Identifier: ORPHA:435819
Parent terms: is a Autosomal dominant Charcot-Marie-Tooth disease type 2
